Staphylococcus Beta-lactamase (Stap-coc blaZ)
Therapeutic Target Database, successful target

Gene: Stap-coc blaZ
Synonyms: blaZ; Cephalosporinase
Class: Carbon-nitrogen hydrolase
EC number: EC 3.5.2.6
Function: This protein is a serine beta-lactamase with a substrate specificity for cephalosporins.

Drugs by highest clinical status
Approved: Ceftolozane/tazobactam (modulator); Meropenem + vaborbactam (inhibitor); Tazobactam (inhibitor); Clavulanate (inhibitor)
Phase 3: CAZ AVI (modulator); Enmetazobactam; Vaborbactam
Phase 2: MK-7655 (inhibitor); CXL (modulator)
Phase 1: RASV-Sp; ME-1071 (inhibitor); QPX7831; OP-0595; QPX7728; XNW4107; ETX0282; VNRX-5133
Discontinued in Phase 3: DA-7101 (inhibitor); 2085-P (modulator)
Discontinued in Phase 2: P1A (modulator)
Terminated: CL-186659 (modulator); BRL-42715 (inhibitor); Ro-48-8724 (modulator); Ro-48-1220 (modulator); SB-236049 (inhibitor); Ro-48-5545 (inhibitor)
Investigative: 5-methyl-benzo[b]thiophen-2-ylboronic acid (inhibitor); 4-iodo-acetamido phenylboronic acid (inhibitor); Alpha-Sulfanyl(4-fluorobenzyl)phosphonic acid (inhibitor); Alpha-Sulfanylbenzylphosphonic acid (inhibitor); Diisopropyl 2-(sulfanylmethyl)phenylphosphonate (inhibitor); Acylated Ceftazidime (inhibitor); Alpha-Sulfanylpropylphosphonic acid (inhibitor); 5-hydroxymethylbenzo[b]thiophen-2-ylboronic acid (inhibitor); Clavulanate+Amoxicillin (inhibitor); Alpha-Sulfanyl(2-methoxybenzyl)phosphonic acid (inhibitor); Thiophene-2-ylboronic acid (inhibitor); 4-Carboxyphenylboronic Acid (inhibitor); Hydrolyzed Cephalothin (inhibitor); N-2-Thiophen-2-Yl-Acetamide Boronic Acid (inhibitor); Degraded Cephaloridine (inhibitor); 2-mercaptophenylphosphonic acid (inhibitor); 2-(Sulfanylmethyl)phenylphosphonic acid (inhibitor); 1-Aminopropane-1,2,3-tricarboxylic acid (inhibitor); 4-(Carboxyvin-2-Yl)Phenylboronic Acid (inhibitor); Sucrose (inhibitor); 5-Fluoro-2-sulfanyl-phenylphosphonic acid (inhibitor); M-Aminophenylboronic Acid (inhibitor); [[N-(Benzyloxycarbonyl)Amino]Methyl]Phosphate (inhibitor); Alpha-Sulfanyl(4-bromobenzyl)phosphonic acid (inhibitor); Carbamic Acid (inhibitor); Alpha-Sulfanyl(4-chlorobenzyl)phosphonic acid (inhibitor); Tribenzyl 2-aminopropane-1,2,3-tricarboxylate (inhibitor); Alpha-Sulfanyl(2,4-dichlorobenzyl)phosphonic acid (inhibitor); 3-Nitrophenylboronic Acid (inhibitor); 4-[(METHYLSULFONYL)AMINO]BENZOIC ACID (inhibitor); (P-Iodophenylacetylamino)Methylphosphinic Acid (inhibitor); 3-ethoxycarbonylpyroglutamate (inhibitor); Diisopropyl mercapto(phenyl)methylphosphonate (inhibitor); 4-Methyl-3-(2-oxo-azetidin-1-yl)-benzoic acid (inhibitor); 4,4'-Biphenyldiboronic Acid (inhibitor); 3-Amino-3-(methoxycarbonyl)-1,5-pentandioic acid (inhibitor); 2-phenyl-1H-imidazole-4-carboxylic acid (inhibitor); Diisopropyl 1-mercaptopropylphosphonate (inhibitor); Triethyl 2-aminopropane-1,2,3-tricarboxylate (inhibitor); Benzo[b]thiophen-2-ylboronic acid (inhibitor); PCNOTAXIME GROUP (inhibitor); 2-(N-Morpholino)-Ethanesulfonic Acid (inhibitor); 2-Methyl-2,4-Pentanediol (inhibitor); Acetate Ion (inhibitor)
